Organism: Homo sapiens
Source: Harmonizome dataset BioGPS Human Cell Type and Tissue Gene Expression Profiles
Set type: cell type or tissue
Association: gene-cell type or tissue associations by differential expression of gene across cell types and tissues
Measurement: gene expression by microarray

High expression (1176):
CCDC170, GPATCH2, GAGE3, SLC4A8, TEX15, TEX14, DNAAF8, DUSP21, AURKC, PSORS1C1, USP31, GPRC5D, LAG3, TSSK1B, SP4, H2AP, ZNF239, TEX13A, H2AC1, DDX43, SUPT3H, SPATC1, CYLC1, DNAAF1, SPMAP2,
ZNF177, AP4M1, DHX57, OR52A1, HENMT1, SPANXC, HPSE2, INTS6, C10orf88, RIBC1, EXD3, ELF2, DNAI4, MORC2, IL23A, VCX2, NUP88, PRPF40B, SPACA3, RNF126P1, ZNF577, KANSL1L, PARP6, IQCN, ZCCHC14,
CLOCK, DNAL1, IFT20, KIF5B, CNTD1, PRKAR2A, CCDC90B, POLR2A, TXNL4B, DYDC1, IFT88, FUZ, TEX101, UBE2N, SERF1A, NHLH1, SSX3, DHX30, LOC283683, MC1R, CSNK2A2, POU5F1B, CCT8L2, LRRC75B, ERCC8,
STX18, IFT81, SHARPIN, CMTR1, DNAJC4, EGLN2, SCML2, LOC151174, DLEC1, XYLT2, GPR135, ART3, PACRG, DND1, RPGRIP1, MORN5, HERC5, DYNLL2, SERPINA5, TAF7L, CST8, DKKL1, ACRV1, CLPB, MRGBP,
DNAH8, OXCT2, ZNF200, DNAI1, DNAI2, POMZP3, RMND5B, SPAG4, FBXO24, DYNLRB2, FKBP6, RHOXF1, HSF1, WFDC5, PROP1, CETN1, PRM2, NXF3, ZNF415, PSKH1, BARX2, CCNJL, TSSK6, TEX2, DAZL,
TSNAXIP1, ARSA, IFT57, ZFP91, ITCH, PRSS21, CEP126, SURF2, ZBTB7B, POM121L9P, NT5C3B, SMURF1, YBX2, ZCRB1, RFX2, SPATA22, IFT52, TSKS, LCA5L, SMCP, DCC, ADAM2, KDM5B, POMT1, GRIK4,
UIMC1, UBN1, CAPN5, DHX16, IK, PRSS55, NBR1, PCYT2, TRIM59, SPATA25, CARMIL1, CNNM1, CFAP53, C3orf62, CEACAM20, G2E3, BAZ2A, BRPF1, SF3B2, PHF7, MEA1, SUPT5H, INTS11, XRCC6, PCM1,
STK36, CIC, KDM1A, RNFT1, RNF216, ANAPC11, PTOV1, TIMM10B, ACTL7B, RPS20, CSNK1G1, ANKRD7, WDR5B, TRIP12, PIK3R3, DPEP3, KDM3A, YY1AP1, OAZ3, KLHL15, CNOT1, DYRK1B, MTOR, TNFSF4, CPSF1,
CYB5R2, ZSWIM8, ZNF507, CETN3, PSMG1, NRDC, RIBC2, CARHSP1, PRND, HSF2BP, CUL3, GPN3, RNF113B, SYCP1, GAPDHS, ABI2, NME5, TDRD6, CCDC24, CCHCR1, IFT38, SPATA33, SPATA20, DNAH12, DNAJC2,
SPA17, IQCK, LSM14B, NELFE, ZNRF4, ZMYND15, TFAP2B, C22orf31, LOC345051, BTBD6, ZNHIT2, SRPK2, NUP188, CATSPERZ, TUBA3D, PRRC2A, CCDC110, SPECC1L, ISYNA1, TCTN1, IRGC, ZC3H14, TCFL5, FARP2, SUPT20H,
BOD1, SAYSD1, CDR2, USP32, GGA1, COIL, OXSM, COPRS, RAB28, GRK4, CEP43, ZSCAN9, C1orf94, PHF13, LOC81691, PPP3R2, TTC29, CCNA1, KLHL12, PFN4, DMRT1, PRDM5, TEKT2, SLC52A3, DNAJC18,
TRAPPC12, CCDC7, LRRC36, IL13RA2, ABHD1, DDX4, HHIPL2, AGBL2, ALLC, ZNF165, GLB1L, DYRK4, MTNAP1, ACTL7A, MS4A14, DRC9, CAPN11, CHODL, SOCS7, HCFC2, ACE2, MS4A5, SLC2A8, OR7E156P, GK2,
CFAP45, PBK, SPATA8, CEP85, ZSCAN5A, DDX25, PGK2, DCAF1, GGN, DCP1B, ARMC12, RBMXL2, TRIM13, PRAMEF11, COX7A2, MLF1, NEUROG1, LDHAL6B, SPATA16, PPP1R2C, NUP210L, GLI1, GMPS, WDR48, NDUFAF3,
CCDC34, DTX2, KHDRBS3, PHKG2, PRM1, PSMC3IP, FBXO15, ALKBH7, BRD8, ARMC3, CCDC62, SLC5A5, RPL39L, CTAG2, PSMG2, KIZ, ODF2, TAF10, ACR, PABPC3, TDRD7, SNAP29, STRN4, TEX264, ZNF787,
CUL9, TKTL1, CFAP298, AMZ2, UBR4, FBXO25, ELP5, CCSER2, TNP1, YBX1, UAP1, DCAF4, CPEB1, ZCWPW1, NAT2, WASHC3, PPP1R7, MAGEB2, DIAPH2, VPS26A, BAG6, GKAP1, PCSK4, GTF2A2, STRADA,
PIBF1, OR7C1, COPE, SLC12A6, RNF17, SAGE1, TOMM34, DUS2, OR2A9P, CTNNBL1, ADO, BRD7P3, SPAG11A, KAT7, NPFFR1, KATNA1, ALKBH5, SERPINB6, ASTE1, BBIP1, ZPBP, GPX4, GSTM3, CST9L, CRISP2,
MTF1, PIAS2, EIF5A, C20orf141, LRRC46, CITED1, CCNH, TUBG1, TSSK4, FEM1B, SYMPK, STAG3, MAP1S, RTRAF, MTMR3, PHF1, DZIP1, UPF3A, RANBP9, GLT8D1, NUDT11, CSNK2B, PLA2G2D, EPX, REEP1,
PABPC1, PRPS2, ATF7IP2, EXD2, CLDN14, BAP1, SYCP2, RAB11FIP5, RCOR3, USP19, ELOB, TPD52L3, DYNC2I1, DNAJB8, THBS3, ITGA9, TBPL1, ARL4A, PPM1G, GRK3, GOLGA8H, FNDC8, CPEB2, SOX30, MAPKBP1,
PTPA, POLRMT, PRRX2, TUBA3C, ACTRT3, CTSV, AP1G1, ZNF646, SHCBP1L, INPP1, DDX20, CENPU, TSPYL5, PSME4, CCIN, MYF5, MAPK8, RTKN2, ZFAND4, KCTD13, SSTR3, IFI27L1, PIGV, AHSA1, NUP155,
CATSPERG, EDC3, BRAP, IL1A, WDR62, AKAP4, PPEF1, FBXW5, DRG1, CDKN3, MNS1, FAF1, GSK3B, CAPRIN1, CUL1, PLAGL2, CCT6B, NEK4, RUVBL2, DYRK3, CGRRF1, TPPP2, TAF5L, PIWIL1, CCDC87,
TPTE, RNF141, DNAAF11, HSPA1L, BRDT, BTG4, C1orf105, SLC25A31, HMGB4, HSPA4L, ACSBG2, SIRPD, HTR1E, SPATA4, DNAI7, UBQLN3, RFX4, NEK3, KPNA5, PAOX, FNDC11, ZBBX, ICAM5, FANCD2OS, RFPL3,
LYZL6, CABS1, TESMIN, EPPIN, GFRA3, TSGA10, SPINK2, GGTLC1, ZNF280B, TRIM69, C21orf91, LOC441601, TXNRD3, DUSP13B, CYLC2, PLCZ1, YPEL1, TP53TG5, AKAP3, GGTLC2, BOLL, SPACA9, OPLAH, MDH1B, ASB17,
HSD17B3, IFNA21, ZC3H3, NR0B1, PPIP5K1, HYLS1, TEX30, MEX3B, GARIN1B, RAE1, CENPS, KDM4D, FANCE, GTSF1L, REEP6, XRCC1, SAP130, CEP112, PMS1, DUSP18, ACTRT2, TRIM4, ZMYND10, CHCT1, FXR1,
NSUN4, ADORA3, PRAME, TCEAL6, GLE1, PLAAT5, SPMIP5, MAST2, NUP93, PDXK, DIABLO, RBM6, TJP3, MYCBPAP, INHA, ANKLE2, MYL6B, GALNT8, TSSK2, CIAPIN1, ARHGEF11, ERG28, CHST3, IZUMO4, ZNF76,
ALG8, SFMBT1, ST6GALNAC2, CARTPT, NXT2, STK31, TBL2, RNASE1, CFAP46, CHIC2, CDKL3, RNF151, RAD17, BUD23, ZNF639, TBK1, SPATA31C2, LIMK1, LDHC, ADAD1, CHKA, CEP350, IDE, CLTCL1, LCMT1,
WIZ, ELOF1, RRP1, TKTL2, IQCE, MARK4, CDK20, ATG13, PIGL, RETREG2, STPG1, CLCF1, SWT1, RNF8, SLC30A3, JPT1, RPS6KC1, CCT2, KRTCAP2, PRKAA1, DESI2, SSUH2, CASC3, SLF2, RGS22,
PDXDC1, IFNA4, OTUD3, ULBP2, PILRB, RING1, SSNA1, AKAP12, STRA6, ASRGL1, CDC14A, TPR, CRAT, DEFB129, CCDC181, EEF1D, GTSF1, CPTP, SPACA1, RPP38, ZC2HC1C, NDUFB6, UBB, TEX35, TMEM185B,
ATG9A, SDAD1, DNMT3B, ZNF839, UBA52, CNOT9, CRYZL1, JHY, TBP, TLK2, ZNF142, SH3RF2, MRPL47, ZNF541, AURKAIP1, CTAGE9, PPM1J, LRRFIP2, CLK3, SLC25A2, TIMM23, SSX1, SLC25A28, PARD3, ROPN1L,
OSCP1, SLC6A16, GDF9, UBC, YBX3, PMFBP1, ACTL8, SAMD4A, INKA2, PAN2, MROH7, TENT5C, ADAM30, TSBP1, ADAM29, CER1, FGF4, BCCIP, AARSD1, DALRD3, C3orf22, LYZL4, SLC4A1AP, PRKACG, PIAS4,
PSMC1, ZWILCH, SOHLH2, DDX39A, MIS18A, PDCD11, PABPN1, PDHA2, KIF2B, DNALI1, PIERCE1, IFT122, GEMIN4, ZMYND12, SPACA4, SAMD13, NKX3-1, C2orf42, CCDC70, INSL3, KLHL10, PRPH, TTC12, CAPZA3, ODF1,
ATP6V1E2, MAMLD1, SPATA6, ERO1B, RNASE11, AQP5, CMTM2, ZNF473, TULP2, AGBL5, RFPL3S, SPAG6, UTRN, GID4, TCP11, ZBTB32, FSCN3, LRTOMT, SPATA46, SLC26A8, INHBB, PRPS1L1, CLGN, CABYR, IQCF1,
ROPN1B, USP2, APH1B, OVOL1, PLAAT1, ZPBP2, MAP4K2, KLHDC2, ABHD4, SHBG, MARK1, BPI, LOC730101, DRC3, NOSIP, LAMC3, MKRN1, PRRG4, ZNF384, EFCAB11, NT5C1B, DXO, ASB9, PSMD4, TXNDC2,
ZNF410, RPL26L1, MTX2, TRAPPC2L, GPS2, FGF5, CSPP1, RANBP2, WDR6, SCCPDH, PRODH2, TTLL5, SRRT, SLC66A1, CLIP4, FOXJ1, MTCH2, CYB5R3, PPP1CC, PFKFB1, FANK1, NBPF10, GYG1, EFCAB6, POLB,
SCAPER, HOXC9, MYBPC3, ZRANB2, RPUSD3, WDR45B, CT62, COXFA4L3, ORC3, GOLGA2P5, PHACTR4, SIRAL2, ARHGAP35, MAGEA4, EPS8L3, BCORL1, RPL37A, FGF21, CEP70, TMSB15A, PPFIA1, ALPK3, DCAF4L2, BBOF1, SLC1A6,
DOLK, USF3, ACE, ABHD2, SLC12A7, DYNLT1, ATG4D, BEND7, CDC25A, DAW1, DR1, SNW1, NBAS, CDK5RAP2, RANGRF, CALR3, MTIF3, LRRK1, GGPS1, RPL38, UBXN11, KIAA0586, FRS3, TJP1, DUSP22,
WIPI2, HDLBP, LOC399491, POLR2I, PSMB7, UBTD1, ERGIC3, TNPO3, POLR2D, LATS2, KLHL11, MAPKAP1, DCP1A, EFHC1, PHKA2, CYB5D2, TBC1D21, ULK2, KCTD19, AIRE, VRK3, TDRD10, UBE2O, FAM182B, GDF3,
ZNF2, JAM2, QSOX1, TUBB4B, PDZD7, KPNA2, ATXN2L, MTG1, TAF5, HORMAD1, BBS4, UBAP2, FZR1, CKS2, CTAGE11P, DZIP3, SPATA7, CUL2, KLK13, POLR3C, WT1, ADRM1, TMA7, SESN1, METTL22,
FAM216A, THAP5, ALDH1A2, PHTF1, WHRN, SH3GLB1, PKD1P1, DSCR8, FBRS, STK11IP, GTF3C4, EMC3, FERRY3, CAVIN3, IPO4, BRD2, CRY1, KRT23, CARM1, PDE1A, PLSCR2, HOOK1, FSTL3, GSG1, TDP1,
MUM1, GRP, CUTC, FTCD, PPP3CC, ARHGEF28, WDR54, NEK2, GFPT2, DMTF1, MMP26, ZNF688, KTN1, CNOT10, WDR19, SNAPC1, PSMD6, MPC2, DRC11, ATRAID, IFIT2, PSMA6, TAF4B, RNF19B, MAPK13,
DDI1, ZFPL1, AFF4, SLC39A3, MRM3, LOC100272216, KLHL7, EIF5B, ICA1, RANBP1, AIPL1, BTG3, CCDC88A, AAGAB, CRYBB1, ASH1L, MRPL18, GPR137, ZW10, SETD3, PPP2R1B, DVL2, PARN, PPP2R3C, SLC6A20,
ARIH1, ELOA, ERMARD, SLC5A6, PLCD1, F10, PSMD2, CDHR2, SNRNP200, TK2, TFDP2, KAT5, B9D1, ESS2, TNFSF9, PPP6R2, EIF4A3, SPATA6L, SLCO3A1, IPO5, SERINC5, MYO9A, LRRC23, GNPNAT1, NARF,
SPAM1, WDR73, USP6, NUP214, PRSS54, ING2, SUGP2, GPBP1L1, PKMYT1, MMRN2, PROSER1, DIO3, CLMN, OSER1, PCGF6, AP2B1, HYOU1, MST1L, CINP, DHX32, LRRC73, SNX19, GGT1, NDOR1, NUTM1,
LRR1, GMCL1, ZNF35, SPAG5, UBIAD1, PNMT, FHL5, GATA4, ANKRD36B, VARS1, CIMIP1, SLC7A4, NDUFA2, LANCL2, APOA1, XPO4, OLFML2B, ETNK2, MAGEA3, KIAA1614, GMPR, SENP2, TAF9, TUBB7P, PLEKHO1,
GLRX3, BRK1, RNF32, MRPS15, KIAA0753, CREM, SPATA31H1, NLRP2, MYG1, FILIP1L, RSPH6A, TRIM28, ARID3B, BRD4, HAX1, ABCC1, ARPC5L, SPAG8, HSPA2, MST1R, CCRL2, LAPTM4A, MSC, PIWIL2, BMP3,
SLC41A3, SIRT4, GIPR, SCN9A, CARD10, ZNF318, GUCA1A, ZFAND6, EHMT1, TP53INP1, CWC25, PTTG3P, CSE1L, UFSP2, DDA1, KCNQ4, SNCAIP, GVINP1, P3H1, LAS1L, VPS33A, LIPT1, AIFM2, DNAH17, FBXO7,
SLC66A2, HMOX2, KRTAP5-8, LRP8, CYP11A1, PENK, SCRG1, XAB2, CFAP61, SOD3, YIPF2, PPFIBP2, ZNF664, ZNF683, CCDC86, CCDC121, CHPT1, HK2, TPP2, RAB3IP, GTPBP8, KHSRP, HLTF, CCP110, NOX5,
SLC26A10P, TTLL7, ADSS2, CLBA1, SMARCD1, PRB4, SORT1, ACOT13, POC1A, SGF29, IBSP, ARSF, YLPM1, IGFALS, SCMH1, ODAD2, B3GNT4, CSRNP2, TOE1, PDILT, GOT1L1, BBC3, RABIF, OSR2, PER2,
OIP5

Low expression (431):
COPA, RAB9A, PLPBP, RAP2A, KRT84, METTL9, TXN, YWHAH, GLRX, SEMA4F, RBMX, TOR3A, SDHD, GALT, HSPE1, MRPS26, CAPZA2, ENOPH1, H2BC17, NNT, VOPP1, XBP1, RUFY1, NCOA4, ANXA7,
RBM8A, PARP3, BET1, ANP32A, EOLA1, PDE9A, CNDP2, GPR17, ABI1, GSTO1, TALDO1, VWA8, TSPAN31, EIF4E, PPARG, CS, HOXA6, LASP1, SH3BGRL3, SNN, CDKL5, COX7B, POP5, UBQLN2, PGK1,
TIPRL, KLRB1, OR10J1, IMP3, SLC35E2B, NDUFB1, PRG3, F9, FUT1, HSD17B2, PSMB10, ASCL3, PTDSS1, CLC, NDUFA1, GPC3, HSPB3, MTNR1A, CDC42, MREG, C1D, CDC40, NDUFS2, ALOX12B, ACTR1B,
PIN4, DERA, OR7E19P, LCMT2, SPCS3, PSMD7, TRPV2, MSN, SCN8A, MMP7, LMO2, LILRA6, LIPC, ASMTL-AS1, HSD17B10, EIF3K, LIPA, MFSD1, KLHL26, JMJD7, TMEM50A, FAM120A, SEC23A, TOGARAM1, CAT,
KIAA1191, OPN1SW, CHMP4B, GPR171, RGS10, MRPL23, COL13A1, NEK7, ST6GAL1, CPA3, SH3TC1, RLIG1, DDRGK1, ZNF215, ISG15, ERN1, CCDC82, RTL8A, PDE6H, VAX2, PCDHA9, TREX2, PPP2R5E, DHRS7, PKN2,
PPP3CB, KIR3DS1, OGN, MRPS18B, ALDOA, IPO7, WDR25, NDUFB11, ZHX2, BRME1, MOB4, PIEZO1, NPL, ETFDH, PRDX3, IL36G, EIF4H, ANXA13, STARD7, LOC157562, GRM2, NKG7, RAB10, WSB2, CLASP2,
NUDT2, H2BC8, CRHBP, P2RX2, CROCCP3, RPS6KA3, PDS5A, ABHD17B, EIF1AX, RFX1, KIAA1654, OR12D2, ATP5PD, GRK5, EOLA2, SLC9D1, AQP8, CCNG2, KCNA10, RIF1, ARMCX5, SLC45A2, COX8A, IFNA5, GUCA1B,
ARMC8, RIC3, RNF111, GPR20, SNX24, DAZAP2, RETN, CHMP4A, ATP5F1D, API5, ZP2, RFC3, TM4SF5, NME1, DEGS1, NTRK1, NMBR, ELMO3, PAPOLG, POU4F2, TMEM106B, HAVCR1, ATP6AP2, KRT37, SPAST,
AGK, UCHL5, DTWD1, OMP, AFP, PQBP1, ETFA, AGRP, ADRA2B, MAK16, AR, UBA3, TMEM33, MXD1, ZNF510, MAG, PHACTR2, CCND3, NUP133, CYRIA, TREH, BAIAP2L2, PIGN, TIMM21, ATP5MC3,
TAS2R14, EID1, LTF, EIF3I, STX7, NIPSNAP2, ZNF143, WDR45, FGF14, C2CD2, PPY2P, ACTN4, CLNS1A, DEFB4A, TRAPPC2, UQCRC2, SLC25A6, MSANTD2, TM9SF3, CSH2, MED6, NEUROD1, STAU2, TAPBP, ZKSCAN8,
COPS7A, TIMM17A, SUPT7L, TMED7, METTL2B, BMP8A, TLE5, PDHA1, SLC25A3, ITIH4, CLEC5A, APPL1, MTNR1B, RAB7A, MELTF, PRDX2, PROC, SLC27A5, BOLA1, H4C13, TPP1, LEPR, FLAD1, NIPBL, ORM1,
GPAA1, REPIN1, MAPRE2, ADCY7, HTATIP2, NR1I2, PTER, IDS, USP22, ENDOU, OR7E14P, JADE2, LDLR, HOXC10, NKX2-5, IL12A, ARL6IP5, KRT34, PCDHGA9, SIKE1, SCTR, MAPK14, CYTL1, CLSTN1, PHOX2B,
APOL5, VWA7, PRELID3B, ALDH5A1, SSTR1, APC, IRAG2, SRI, ITGB1BP1, C11orf71, FRAT1, CMA1, F7, HNF4A, COXFA4, TIE1, MAN2B1, KLHL1, ELANE, ACTR2, TMLHE, CD84, GALK1, WRNIP1, RASA4,
DCTN3, EIF2AK2, GALNT11, RB1, SF3A3, OSBPL3, CPEB3, EDEM1, IKZF3, RPS2P45, TAS2R7, SLURP1, TOX, COMT, HERC2, GSR, TNFSF14, NUDT7, RAB22A, IER2, INPP5D, RASGRP3, IER5, NTNG1, TRIM8,
XIAP, TNC, CASQ1, INSL4, PRO2012, EDNRB, PCDHB1, HSD17B1, RRP15, LINC00474, OR7C2, TNKS2, CENPA, MINAR1, SLC25A17, CDKL2, C1orf116, SLC33A1, WASHC4, NRAS, IDUA, PRDX1, ZIC3, ANKRD13C-DT, ST8SIA4,
IFNAR1, STX6, TNMD, GATD3, LRRC37A3, PRPF38B, PLA2G2E, CUL5, GLUD2, PALS1, HNRNPH2, NAGPA, OSGEPL1, ZMIZ1, RORB, SLC23A2, RBM10, HLA-DQB2, SIAH2, IKZF2, PAPSS1, SLC24A1, ELSPBP1, MEGF9, NTN3,
PHYH, TYK2, ZCCHC4, CMPK1, ARHGAP6, BHMT, RAVER2, IDH2, CYP4F3, CHML, SELENBP1, DGKQ, CCR2, SOX1, TRMT10C, OR2J3, SACM1L, GSN-AS1, TMEM186, GDPD3, CHI3L2, PHF2, WNT11, GJB5, ICMT,
FCGR2B, AKR1A1, CMAHP, TIA1, SLC19A3, ARHGAP1

Gene list: TestisSeminiferousTubule
